Organism: Homo sapiens
Source: Enrichr library Rare Diseases AutoRIF ARCHS4 Predictions
Set type: genes associated with a disease
Resource: https://amp.pharm.mssm.edu/geneshot/

Genes (200):
ABCA7, ABTB1, ACIN1, ADAM8, ADGRE5, AKT1, ANAPC2, ANXA11, ANXA6, APH1A, APOBR, ARAP1, ARHGAP27, ARHGAP30, ARHGAP4, ARHGAP45, ARHGEF1, ARHGEF18, ARHGEF2, ARRB2, ATG16L2, ATXN2L, ATXN7L3, BAG6, CAPNS1,
CAPZB, CHPF2, CHST15, CIC, CLASRP, CLCN7, CNN2, CORO1A, COTL1, CSF2RB, CSK, CSNK1G2, CTDSP1, CTDSP2, CXCR1, CYTH1, DCAF15, DNM2, EFHD2, EHBP1L1, ELF4, EML3, ERF, FBRS, FKBP8,
FLII, FMNL1, FPR1, FURIN, GAA, GAK, GANAB, GMIP, GNAI2, GNB2, GPSM3, GRK2, GRK6, HDAC10, HDAC7, HLA-A, HLA-B, HLA-E, ICAM3, IGF2R, IL13RA1, IMPDH1, INO80E, INPPL1, ISY1-RAB43,
KHNYN, KIAA2013, KLF13, KLF16, LASP1, LENG8, LILRB3, LMF2, LRCH4, LRP1, LRP10, MAP3K11, MAP3K3, MAPKAPK2, MBOAT7, MED25, MGAT1, MGAT4B, MINK1, MOGS, MSN, MVP, MYH9, MYO1F, MYO9B,
NADK, NBEAL2, NCF1B, NFAM1, NOP9, NUCB1, OGFR, P4HB, PACS1, PACSIN2, PARP10, PBX2, PGAP6, PHC2, PIEZO1, PIK3CD, PKN1, PLCB2, PLEKHO2, PNPLA6, PPM1M, PPP1R12C, PPP1R18, PPP1R9B, PPP6R1,
PPP6R2, PRKCD, PRKCSH, PRMT2IP, PXN, R3HDM4, RAB35, RAB5C, RARA, REXO1, RGS14, RIN3, RNF166, RPS6KA1, RPS6KA4, RRBP1, RUSF1, RXRA, SBNO2, SDF4, SEC61A1, SECTM1, SEPTIN9, SH3BP1, SH3BP5L,
SHKBP1, SIPA1, SKIC2, SLC12A4, SLC12A9, SLC16A3, SLC38A10, SLC39A7, SMAP2, SPI1, STAT5B, STAT6, STK40, STXBP2, SUN2, SUPT6H, SURF4, SZRD1, TAGLN2, TAOK2, TAP1, TBC1D2B, TCIRG1, TFE3, TGFB1,
TGFBR2, TGOLN2, TLN1, TMBIM1, TMEM127, TMEM259, TNFRSF14, TNFRSF1A, TRAPPC14, TRIM25, TYK2, UNC13D, UPF1, VASP, VSIR, WAS, WDR1, WDR81, WDTC1, XPO6, ZDHHC18, ZDHHC5, ZDHHC7, ZNF865, ZYX

Set: Otosclerosis familial
